Organism: Mus musculus
Source: Alliance of Genome Resources curated wild-type expression
Aspect: anatomical structure

Genes expressed here (51):
- Esrrg (estrogen-related receptor gamma): (TS28, knock-in reporter)
- Upk3b (uroplakin 3B): (TS28, RNA in situ) PMID:25389758
- Uchl1 (ubiquitin carboxy-terminal hydrolase L1): (TS28, knock-in reporter)
- Ostf1 (osteoclast stimulating factor 1): (TS28, knock-in reporter) PMID:28936620
- Sema5a (sema domain, seven thrombospondin repeats (type 1 and type 1-like), transmembrane domain (TM) and short cytoplasmic domain, (semaphorin) 5A): (TS28, knock-in reporter)
- Tgfbr1 (transforming growth factor, beta receptor I): (TS28, knock-in reporter)
- Capn7 (calpain 7): (TS28, knock-in reporter)
- Ppm1f (protein phosphatase 1F (PP2C domain containing)): (TS28, knock-in reporter)
- Grk5 (G protein-coupled receptor kinase 5): (TS28, knock-in reporter)
- Adamts5 (ADAM metallopeptidase with thrombospondin type 1 motif 5): (TS28, knock-in reporter)
- Mapkapk2 (MAP kinase-activated protein kinase 2): (TS28, knock-in reporter)
- Cacna1c (calcium channel, voltage-dependent, L type, alpha 1C subunit): (TS28, knock-in reporter)
- Slc9a6 (solute carrier family 9 (sodium/hydrogen exchanger), member 6): (TS28, knock-in reporter)
- Sox4 (SRY (sex determining region Y)-box 4): (TS28, RNA in situ) PMID:23559562
- Acvrl1 (activin A receptor, type II-like 1): (TS28, knock-in reporter)
- Rgs2 (regulator of G-protein signaling 2): (TS28, knock-in reporter)
- Rgs4 (regulator of G-protein signaling 4): (TS28, knock-in reporter)
- Pdgfa (platelet derived growth factor, alpha): (TS28, knock-in reporter) PMID:25166724
- Cck (cholecystokinin): (TS28, knock-in reporter)
- Fzd1 (frizzled class receptor 1): (TS28, knock-in reporter)
- Sox12 (SRY (sex determining region Y)-box 12): (TS28, RNA in situ) PMID:23559562
- Lats2 (large tumor suppressor 2): (TS28, knock-in reporter)
- Celsr2 (cadherin, EGF LAG seven-pass G-type receptor 2): (TS28, knock-in reporter)
- Ppm1g (protein phosphatase 1G (formerly 2C), magnesium-dependent, gamma isoform): (TS28, knock-in reporter)
- Esrra (estrogen related receptor, alpha): (TS28, knock-in reporter)
- Lyve1 (lymphatic vessel endothelial hyaluronan receptor 1): (TS28, immunohistochemistry) PMID:21181199
- Capn5 (calpain 5): (TS28, knock-in reporter)
- Gabbr1 (gamma-aminobutyric acid type B receptor subunit 1): (TS28, knock-in reporter)
- Efemp2 (epidermal growth factor-containing fibulin-like extracellular matrix protein 2): (TS28, knock-in reporter)
- Slc40a1 (solute carrier family 40 (iron-regulated transporter), member 1): (TS28, knock-in reporter)
- Axl (AXL receptor tyrosine kinase): (TS28, knock-in reporter)
- Dmbt1 (deleted in malignant brain tumors 1): (TS28, western) PMID:10444583
- Psca (prostate stem cell antigen): (TS28, RNA in situ) PMID:11238029
- Fzd8 (frizzled class receptor 8): (TS28, knock-in reporter)
- Adgre5 (adhesion G protein-coupled receptor E5): (TS28, knock-in reporter)
- Gabrp (gamma-aminobutyric acid type A receptor subunit pi): (TS28, knock-in reporter)
- Atp8a1 (ATPase phospholipid transporting 8A1): (TS28, knock-in reporter)
- Mtmr2 (myotubularin related protein 2): (TS28, knock-in reporter)
- Lmbr1l (limb region 1 like): (TS28, knock-in reporter)
- Sema6c (sema domain, transmembrane domain (TM), and cytoplasmic domain, (semaphorin) 6C): (TS28, knock-in reporter)
- Ptger1 (prostaglandin E receptor 1 (subtype EP1)): (TS28, knock-in reporter)
- Adipor2 (adiponectin receptor 2): (TS28, knock-in reporter)
- Sox11 (SRY (sex determining region Y)-box 11): (TS28, RNA in situ) PMID:23559562
- Scin (scinderin): (TS28, western) PMID:9819354
- Gsk3b (glycogen synthase kinase 3 beta): (TS28, knock-in reporter)
- Adgrb2 (adhesion G protein-coupled receptor B2): (TS28, knock-in reporter)
- Adgrg6 (adhesion G protein-coupled receptor G6): (TS28, knock-in reporter) PMID:37566066; (TS28, RNA in situ) PMID:37566066
- Iws1 (IWS1, SUPT6 interacting protein): (TS28, immunohistochemistry) PMID:30208029
- Tmprss13 (transmembrane protease, serine 13): (TS28, knock-in reporter)
- Nanog (Nanog homeobox): (TS28, RT-PCR) PMID:16313224; (TS28, northern) PMID:16313224
- Pax2 (paired box 2): (TS28, knock-in reporter) PMID:22410172

Structure: renal papilla
Identifier: EMAPA:35727
Parent terms: part of renal pelvis; part of renal pyramid
